butyryl-CoA catabolic process
Canis lupus familiaris, Gene Ontology annotations

The chemical reactions a resulting in the resulting in the breakdown of butyryl-CoA.

Identifier: GO:0044580
Synonyms: butyryl-CoA catabolism
Parent terms: is a fatty-acyl-CoA catabolic process
Aspect: biological process
Evidence codes: IEA electronic annotation

Genes annotated directly (3):
- NUDT19 (nudix hydrolase 19): involved in, IEA
- NUDT7 (nudix hydrolase 7): involved in, IEA
- NUDT8 (nudix hydrolase 8): involved in, IEA
